Organism: Gallus gallus
Source: Gene Ontology annotations
Aspect: biological process
Evidence codes: IEA electronic annotation

Genes annotated directly (1):
- SFRP1 (secreted frizzled related protein 1): involved in, IEA

GO term: negative regulation of B cell differentiation
Any process that stops, prevents, or reduces the frequency, rate or extent of B cell differentiation.
Identifier: GO:0045578
Synonyms: down regulation of B cell differentiation; down-regulation of B cell differentiation; downregulation of B cell differentiation; negative regulation of B lymphocyte differentiation; negative regulation of B-cell differentiation; negative regulation of B-lymphocyte differentiation
Parent terms: is a regulation of B cell differentiation; is a negative regulation of lymphocyte differentiation; is a negative regulation of B cell activation
Regulates: negatively regulates B cell differentiation
